Organism: Homo sapiens
Source: DSigDB
Evidence: PubChem bioassay activity

Targets (1):
- YES1 (YES proto-oncogene 1, Src family tyrosine kinase): Potency 0.7723 uM

Compound: Tivozanib
